# Fibroblast:Peripheral Blood

Organism: Homo sapiens
Source: Enrichr library CellMarker Augmented 2021
Set type: marker genes of a cell type
Resource: http://biocc.hrbmu.edu.cn/CellMarker/

Genes (95):
LUM, COL6A1, SVEP1, MRGPRF, MXRA5, DDR2, SULF1, COL11A1, OLFML3, DCN, SLIT3, NNMT, FSTL1, TMEM47, LAMA4, LMOD1, SSC5D, PDZRN3, TNC, ADAMTS2, EFEMP2, GJA1, HTRA1, COL14A1, DPT,
BGN, FN1, ITGBL1, THBS2, MEDAG, COL4A1, C1QTNF5, COL5A2, EDNRA, ADGRL4, COL1A1, ANTXR1, ISLR, LOX, FBLN1, CCDC80, PDGFRB, FIBIN, POSTN, COL1A2, PDGFRA, PARVA, PCDH18, COL3A1, FMOD,
TIMP3, ADAMTS12, WNT5A, CDH11, COL4A2, LAMA2, SNAI2, DKK3, MMP2, NFATC4, COL6A3, SRPX2, FBXL7, CRYAB, PRRX1, CXCL12, CALD1, ADAMTS5, GLT8D2, BOC, FNDC1, LRRC15, PAMR1, PAPPA, COL5A1,
FAP, THY1, C1R, TAGLN, PCOLCE, EFEMP1, HSPB6, LAMB1, FBN1, IGFBP5, COL16A1, MFAP4, C1S, COL15A1, ANGPTL2, ADAM33, NID2, PXDN, COL12A1, ADAMTSL1
